Organism: Homo sapiens
Source: Enrichr library Rare Diseases GeneRIF Gene Lists
Set type: genes associated with a disease
Resource: https://www.ncbi.nlm.nih.gov/gene/about-generif

Genes (11):
- EIF2B2 (eukaryotic translation initiation factor 2B subunit beta)
- DUOX2 (dual oxidase 2)
- TGFB1 (transforming growth factor beta 1)
- STAT3 (signal transducer and activator of transcription 3)
- DUOXA2 (dual oxidase maturation factor 2)
- F10 (coagulation factor X)
- F11 (coagulation factor XI)
- ERBIN (erbb2 interacting protein)
- FUT2 (fucosyltransferase 2 (H blood group))
- KRAS (KRas proto-oncogene, GTPase)
- CBLIF (cobalamin binding intrinsic factor)

Set: Intrinsic factor congenital deficiency of
